Organism: Homo sapiens
Source: Enrichr library Rummagene signatures
Set type: gene sets mined from supplementary tables of open-access papers
Resource: https://rummagene.com/

Labelled down (801):
ORC4, LEF1, CCDC137, CBLL1, PTGES3, ZNF22, PRPF40A, CBLL2, NOC3L, MTRF1, SCLT1, CCDC38, GDPD3, TBC1D8B, SHLD2, KRAS, EXOSC9, EVI2A, KRR1, NOL11, HDAC9, RRN3P2, VIL1, BPGM, ARHGAP28,
VIRMA, DPH3P1, NANOGP1, ADGRG6, FSTL5, GATAD1, PPP2R3A, ATP1B1, RAB5A, SPRY1, HOMER1, WDR3, POLR3D, LIPH, BCL9, CCL4L2, ZBTB20, CBARP, NABP1, PDSS1, SNRPF, NUP210, MTERF3, MFSD8, XCR1,
CCDC86, TTC4, GJC1, XPO5, LRPPRC, NECAP1, DIS3, ANXA9, VPS37A, RAI14, TRPC7, ALOX12, XCL1, ACSL5, SLC25A53, RBM25, SCAF4, IFRD1, TSPAN13, TRIT1, TRMT61A, SEMA7A, FGF18, AGBL3, CNOT10,
BFSP1, SETSIP, CSNK2B, EREG, PAK1IP1, KCNA3, TSLP, ALAD, DKC1, NOC2L, KLF2, LMCD1, SYTL4, NOLC1, PLPBP, AKAP5, ANGPTL3, LDHC, GEMIN5, EGR3, MYB, NSUN3, MAPK8, FLT1, CCDC66,
PLPPR5, NOP58, BMS1, TJP2, MMD, PUS3, SELL, SLC22A14, TP53TG5, ABRA, PCDH17, LEPR, DNTTIP2, PRKG2, STK39, FERMT1, CD209, MLLT11, INTS4, MRO, G3BP1, TOB1, TOP1, HMGA2, CD101,
SLC20A1, GABRA5, HAND2, NRBF2, TMED6, ANXA2R, KLHL6, CIAO2B, E2F4, NPM3, HUNK, CCL15, TAF2, HNF1A, WASF1, NUP160, AMELX, NFIB, LIX1, PRDM1, ATP10A, MTMR12, PDCD11, RAB30, VGLL3,
RASSF8, PRELID3B, NDP, NTM, HCN4, PPIL4, MAP3K5, XTBD1, ELK3, LIFR, EMP3, GDNF, USP44, CCT8, PFAS, KCNRG, MARCO, NPM1, PRSS12, B2M, HR, NOL10, CCT6A, TCF7L1, VDAC2,
TOX3, CCT5, TCF7, MNMIP1, NMD3, RHPN2P1, ZNF326, ZNF385B, PLCXD3, LRRC59, CXCL10, ZNF722, MTPAP, TIMM10, IPO5, ATAD5, PSMB3, KLF4, PPIG, TFB2M, PLN, ODC1, PUS7L, PDZRN4, S100A10,
NECTIN3, DDX10, SYNE3, RPF2, SPN, GPRC5A, SEC24A, PRL, TRDMT1, AXL, MFSD2A, BACH2, ERCC8, PSMB2, TNIK, SELENOP, TRPC6, URB2, CYYR1, ADAM8, TNFSF4, RRP12, VGF, IL18, TRIM47,
IL10RA, PSMG2, PTMA, RSL1D1, TIPIN, SNAI1, MTHFD2, DNAJC21, HCN1, SLAMF7, RASSF6, IPMK, CYP4V2, C9, FNBP1, ADGRG2, TMEM26, RBM28, TAF5, NEXN, AHCTF1, KATNA1, DDX52, PLAC8L1, CD5L,
CCDC88A, ITGA2, HSPH1, BLOC1S6, FAM184B, BOLA2, RNH1, ADAMTS3, IMPDH2, BMP2K, LRP12, WWP2, ITGB8, LRFN5, EXOSC10, BOLA2B, RRP8, PMPCA, EPHA5, CDH3, BAIAP2L1, UCP2, ABLIM3, PLPP5, STAC3,
ABCC9, MRGBP, KTI12, ARG1, PLIN2, TFEC, ZFP62, EIF2A, ACSM3, SPRY4, CCL1, PPID, PTP4A2, USH1C, NEGR1, ZNF679, MPHOSPH10, NRIP1, ARHGAP21, CYP1A1, STOML3, UTP25, PPRC1, CCNYL3, ROR1,
DMAC2, PARP8, UAP1, GLRX, LPAR6, KDELR2, SACK1B, UTP15, KBTBD2, RRN3, NOP9, CNBP, USP10, PHYKPL, CAD, CTNNAL1, C6, LSAMP, FAM171B, HNRNPDL, IFRD2, SIMC1, NAT10, TFAM, SRFBP1,
MAK16, HSPA8, LRRFIP1, AHR, NFATC2, PLK3, SLC35C1, SAMD1, SHISAL2B, PHLDA1, RYK, ZNF639, N4BP2L2, INTS13, DXO, GPCPD1, LYAR, ASPA, PUM3, PDGFC, TYW5, NWD2, RGS7BP, GNL2, GPR88,
HTR2B, LGR5, GPC4, AS3MT, LRFN2, NCBP1, CRYM, UTP3, BORA, TAC1, KLHL41, CEP95, FASTKD5, HNRNPH3, MRPL12, ANKRD12, GNPNAT1, TOX, HMGA1, CXCL2, SYNCRIP, SERPINB2, CD274, PDE8A, CD200,
NIFK, TMEM39A, ERI1, VILL, FTSJ3, EGR1, LRIG3, ZDBF2, MAP2, CD44, RBM14, YARS1, HIVEP3, AREG, SYN3, ETS2, NDEL1, BMP2, WASL, LYSMD2, INIP, NOCT, DYRK3, PRMT5, ANGPT2,
MAPK1IP1L, RIN1, TIAM2, ARID4A, KDR, CHN2, ARL13B, MEST, MBNL1, UTP20, PRRC2C, ZNF735, TAF1D, TMOD1, IL1A, AHRR, RHPN2, NGEF, RRS1, RPIA, SV2C, LRRC8C, PAICS, BRIX1, CDK17,
ASPN, ATP1B3, USP13, TAF9, PTGDR2, PALMD, CDC40, KCNA1, METTL1, PRSS48, HEATR1, PPAN-P2RY11, RASGEF1C, ERI2, PHLDB2, MYBBP1A, MALT1, CLDN6, MRTO4, CACHD1, VARS1, NANP, ZNF597, TRAK2, YY2,
TRIP4, ANKRD34B, MAGOH, TSEN15, XCL2, HSPA4, ITPRIP, CNIH4, NHP2, PPP4R3A, ECM1, GNL3, MEF2C, PALB2, DDX21, IFITM3, ADGRL4, ENTPD3, RCL1, FXYD5, SLC16A6, SAMM50, SET, IL2RG, SLC4A7,
PNO1, CCL4, IFITM2, WDR75, RBM27, SLC4A5, PSME3, LRCH3, APBB1IP, CCNYL1, GEMIN2, NFXL1, RSPRY1, RIPPLY3, GPR183, TM4SF1, IL33R, LRP4, WNT5B, GPATCH4, RHAG, SMNDC1, WDR64, JAG1, TTC9C,
FGF2, CORO1A, MRPL48, AMELY, SNRPA, KLB, HIF1A, ABCE1, CEP85L, FBXO7, TCERG1, GSTO1, IPO4, FAM222B, NUP188, ZNF506, TNFRSF11B, TRMT11, TRPC4, NUP54, PRKAA1, HNRNPH1, GASK1B, DGKH, ELL2,
POSTN, CLINT1, RBM41, NUP155, SOX9, RBMS1, BRD10, MYOCD, OSM, CCN1, KCNA5, PWP1, FRY, CYRIB, ANKRD49, NLRC5, C4BPA, ERICH3, COTL1, GPNMB, AMD1, CD300C, EGR2, BAALC, NANOGP8,
GHRL, CCDC112, NCOA7, IER3, STAG1, MRPL22, LXN, KDM1B, AGPAT5, KIF2A, HUS1, FARS2, MAML3, LTV1, ADAMTSL4, SLC51A, BZW1, CGRRF1, RPAP3, NFKBIA, EXOC6, EFCAB5, GSPT1, ATAD2B, SEC23B,
CCDC59, ZDHHC21, CXCL3, RSRC1, DPH3, ZNF280C, TIMP3, CCNYL2, CEP83, FBXO4, UTP4, AQP9, NOC4L, OSBPL3, TBK1, NANOG, INTS12, HEY2, ANGPTL1, LMNA, FCF1, NUFIP1, KPNA2, GCNT7, SPTY2D1,
GRIP2, PRPF3, FKBP4, NDUFAF4, TKTL1, FBXL22, MRPL1, PTPN2, SH2D5, SRM, MMP3, ZNF486, KLF6, LARGE2, LMAN1, TAF4B, RAB27B, MAP1B, TCF21, CCN2, AMPD3, DDX39A, POLR1G, NSA2, AATF,
ABCB1, SPINK5, RGS20, PPP1R1A, SLC2A1, CPLX4, RGS4, GPR132, MFN1, FBLN5, MET, FOXN2, ARL5B, PPARG, DUS4L, CXCL1, BBOX1, CYRIA, TCEA3, CNTN5, PNP, CEP126, CEBPZ, DHX57, CSF2RA,
ERG, AMMECR1, AP3M1, PUS7, DNAJC24, NOP2, WNT7B, SMAGP, LARP1B, DDX1, DUSP5, NIN, MMP16, BAZ1A, MAPK3, NAA25, PPP1R12A, FOSL1, UFM1, CYP20A1, ETS1, FIP1L1, PDE1B, TGDS, FBN2,
MDM2, GLI2, TUBA1C, SLC12A2, CITED2, IPO7, KIAA0408, ATRX, TOGARAM2, NPBWR1, ANO5, KCNK9, STAT5A, IFNE, AFAP1L1, IHH, CCL23, NIP7, MED14, QTRT1, SERPINB9, VWA3A, BMAL1, OLR1, PUSL1,
SRRM1, PTGER2, TRA2B, DCPS, PPP2CA, PPAN, SEMA3E, OXSR1, CSE1L, SACK1C, RBM14-RBM4, TGFBI, NDUFAF6, SSRP1, MS4A7, MEX3C, PRRC1, TAMM41, FIBIN, SPTSSB, ZDHHC14, RAC3, PNPT1, TRMT5, SHROOM4,
RNF217, TCP1, TNFRSF18, PLXNC1, TPD52L1, CHST7, PPP1R15B, ATP13A3, RBM19, RPL7L1, TMEM184C, CXCL9, SPATA21, ECD, EPB41L2, FUBP1, MYADM, TTC27, PLAA, WDR43, KMT2E, CCL4L1, TMEM150C, PDLIM4, SYNPO,
GGPS1, INPP1, TEFM, MYO18A, NFE2L3, ERICH1, SPRY2, DAB2, MRPL51, WDR36, CAVIN2, RIOK2, ORC5, SAMSN1, NAA30, ABHD17C, ERCC1, CD79A, KRI1, EPB41L4B, KIT, IGFBP3, MED4, REP15, TSPAN12,
NFAT5, DCLK1, SYPL2, MRPS30, GABRA4, ZBTB2, TNFRSF9, SSB, DDX18, MMP1, WDR89, PTGS2, PTBP3, F2, NAP1L2, TAGLN3, SRPK3, MTAP, MAN1A1, CPED1, CREB5, UBE2M, CA2, HPRT1, MDGA2,
ESF1

Gene list: PMC5722506-oncotarget-08-96588-s002.xls-Down-regulated genes-Symble
Study: PMC5722506
